decreased anaphase-promoting complex-dependent protein catabolic process
Schizosaccharomyces pombe, PomBase single-locus phenotype annotations

A cellular process phenotype observed in the vegetative growth phase of the life cycle in which the occurrence of ubiquitin-dependent protein degradation with ubiquitin-protein ligation catalyzed by the anaphase-promoting complex, and mediated by the proteasome, is decreased.

Identifier: FYPO:0003585
Synonyms: decreased anaphase-promoting complex-dependent proteasomal ubiquitin-dependent protein catabolic process; decreased anaphase-promoting complex-dependent protein catabolic process during vegetative growth; decreased anaphase-promoting complex-dependent protein degradation; reduced anaphase-promoting complex-dependent protein catabolic process
Parent terms: is a abnormal protein degradation during vegetative growth; is a decreased protein degradation
Child terms with annotated genes: abolished anaphase-promoting complex-dependent protein catabolic process (4)

Genes whose perturbation gives this phenotype (4):
- mes1 (protein Mes1): mes1-Dm (unknown, Not assayed or wild type, Western blot assay) PMID:18331722; mes1-Km (unknown, Not assayed or wild type, Western blot assay) PMID:18331722
- ubc4 (ubiquitin-conjugating enzyme Ubc4): ubc4-P61S (amino_acid_mutation, Not assayed or wild type, Western blot assay) PMID:23442800
- ubc11 (ubiquitin-conjugating enzyme E2-C Ubc11): ubc11-P93L (amino_acid_mutation, Not assayed or wild type, Western blot assay) PMID:23442800
- apc13 (anaphase-promoting complex TPR lobe accessory factor Apc13): apc13+ (wild_type, Knockdown, Western blot assay) PMID:12477395

Further genes annotated to more specific terms (2):
cdc13, cut23
